GO term: histone H3K79 trimethyltransferase activity
Species: Xenopus laevis
Database: Gene Ontology annotations
Description: Catalysis of the reaction: L-lysyl79-[histone H3] + 3 S-adenosyl-L-methionine = 3 H+ + N6,N6,N6-trimethyl-L-lysyl79-[histone H3] + 3 S-adenosyl-L-homocysteine. This reaction is the successive addition of up to three methyl group to the lysine residue at position 79 of the histone H3 protein, producing H3K79me3.
Identifier: GO:0140956
Synonyms: histone H3K79 trimethylase activity; histone lysine N-trimethyltransferase activity (H3-K79 specific); histone trimethylase activity (H3-K79 specific); histone trimethyltransferase activity (H3-K79 specific); histone-H3K79 trimethyltransferase activity
Parent terms: is a histone H3K79 methyltransferase activity
Aspect: molecular function
Evidence codes: IEA electronic annotation

Genes annotated directly (2):
- dot1l.L (DOT1-like histone H3K79 methyltransferase L homeolog): enables, IEA
- dot1l.S (DOT1-like histone H3K79 methyltransferase S homeolog): enables, IEA
